Disease: fibromyalgia
Species: Rattus norvegicus
Database: Alliance of Genome Resources disease annotations
Description: A syndrome that is is characterized by chronic widespread musculoskeletal pain, fatigue, sleep disturbances, cognitive dysfunction and depression.
Identifier: DOID:631
Synonyms: Diffuse Myofascial Pain Syndrome; fibromyalgia-fibromyositis syndrome; Fibromyalgias; Fibrositis; Muscular Rheumatism; Primary Fibromyalgia
Parent terms: is a muscular disease; is a rheumatic disease; is a syndrome; is a myositis
Child terms with annotated genes: panniculitis (20)
Evidence codes: IEA electronic annotation

Associated genes (5):
- Cat (catalase): marker via orthology, IEA based on CAT (Hsa)
- Ccl12 (C-C motif chemokine ligand 12): marker via orthology, IEA based on CCL2 (Hsa)
- Ccl2 (C-C motif chemokine ligand 2): marker via orthology, IEA based on CCL2 (Hsa)
- Comt (catechol-O-methyltransferase): implicated via orthology, IEA based on COMT (Hsa)
- Il1rn (interleukin 1 receptor antagonist): marker via orthology, IEA based on IL1RN (Hsa)

Further genes annotated to more specific terms (20):
- C3 (complement C3)
- Cfb (complement factor B)
- Gstm1 (glutathione S-transferase mu 1)
- Gstm2 (glutathione S-transferase mu 2)
- H2-m10.6l (histocompatibility 2, M region locus 10.6 like)
- Havcr2 (hepatitis A virus cellular receptor 2)
- Lta (lymphotoxin alpha)
- Otulin (OTU deubiquitinase with linear linkage specificity)
- RT1-A1 (RT1 class Ia, locus A1)
- RT1-A2 (RT1 class Ia, locus A2)
- RT1-CE1 (RT1 class I, locus1)
- RT1-CE11 (RT1 class I, locus CE11)
- RT1-CE14 (RT1 class I, locus CE14)
- RT1-CE16 (RT1 class I, locus CE16)
- RT1-CE2 (RT1 class I, locus CE2)
- RT1-M10-ps4 (RT1 class I, locus M10, pseudogene 4)
- RT1-M2 (RT1 class Ib, locus M2)
- RT1-S3 (RT1 class Ib, locus S3)
- Tnf (tumor necrosis factor)
- Vdr (vitamin D receptor)
